Organism: Homo sapiens
Source: Harmonizome dataset DISEASES Text-mining Gene-Disease Association Evidence Scores
Set type: disease
Association: gene-disease associations from automated text-mining of biomedical literature
Measurement: association by text-mining

Genes (1647):
MYCN, RB1, TP53, CDK4, CDK2, CCND1, NF2, NF1, EWSR1, CDKN2A, CDKN1A, ENO2, NUMBL, CDK6, FLI1, SYP, MDM2, AKT1, CDKN1B, E2F4, CASP3, RBL2, NGF, PCNA, E2F3,
CD34, CD99, SMARCB1, ESD, E2F1, TH, CCND3, BAX, CDK1, GFAP, ALK, HRAS, MYC, CASP8, SST, EGFR, JUN, NCAM1, B3GAT1, TICAM2, CCND2, BIRC5, FOS, PTEN, PARP1,
PGR, MTOR, CD177, KNG1, VIP, E2F5, HDAC9, TGFB1, ID2, IGF1, NGFR, NES, DDX1, MYBL2, NFIC, NFIX, RBBP4, C1QBP, PROM1, ESR1, SMUG1, IGF1R, MIB1, CHGA, VEGFA,
HDAC1, BDNF, MYOD1, NTS, CD44, CLDN1, CDC25A, H3-3B, H3-3A, BCL2L1, SKP2, ADCY2, CLDN7, CCNB1, H3-7, SRC, MYOG, MKI67, CASP9, MAP2, IGF2, FN1, STAT3, PTPA, IL2,
MMP2, FGF2, RDX, MMP9, DBH, ERBB2, ANXA5, CREB1, RCC1, POMC, TNFSF10, PHOX2B, ASCL1, EPB41, CDKN2B, IDH1, AK6, SMARCA4, CDKN2C, NOTCH1, CDK7, ABCB1, RASSF1, SLC2A1, RET,
BDP1, NTRK1, BCL2, CDH1, MSN, TERT, GNA15, PDGFB, CDK9, GNA11, GLB1, SLC6A2, NPY, CALM1, CHEK1, MCM7, CHAT, CDKN2D, DNMT3B, ODC1, KRAS, GNS, CALM3, CALM2, EPHB6,
MAPK3, PRNP, WT1, CDK5, DNTT, ZHX2, CCNE1, TOP1, PSENEN, OPRM1, RPS6KB1, CD68, ACHE, GAP43, EZR, FTL, CASZ1, FTH1, MAPK8, MLANA, DHFR, GSK3B, MDK, ATM, CIB1,
CD4, ESCO2, BMI1, HSP90AA1, NRAS, SCN2A, PTER, SAG, CAST, HIF1A, MYCL, XIAP, RAC3, KDM5A, SMARCA2, RAC1, E2F6, SKP1, ERBB3, DYRK1A, ARID4A, PRAF2, AR, GLI1, HSPA4,
BACC1, SSTR2, FGF19, CHKA, PSMD10, CDC6, HTR3A, MAP4, MAPT, SOD2, PDGFRA, GSTA3, PTGS2, GSTA2, GSTA4, GSTA1, GAPDH, REST, ST8SIA4, MDM4, BCL2L11, MGMT, CDKN1C, TXNDC16, LGALS4,
ELAVL4, H4C3, H4C2, H4C1, H4C6, H4C5, H4C4, H4C12, H4C11, H4C9, H4C8, H4C15, H4C14, H4C13, H4C16, GTF2B, KIF14, NTRK2, TRRAP, PDYN, SP1, PPARG, CCNA2, L1CAM, AHR,
FLT1, CAMTA1, AURKA, CDC42, SOX2, TP73, YY1, DIABLO, PPP1CA, DNMT1, CSF2, DCX, FUS, TRIM16, H2AX, ABCG2, FGF1, ID1, HLA-B, RFC5, PDGFRB, NME1, PTCH1, PENK, LMO3,
CCNB3, SHH, ABCC3, RFC3, PTPRC, BSG, FASLG, CHRNA4, ETV4, ALPL, EIF4EBP1, HSPA8, CXCL12, DNAH8, PAX3, ABCC1, TNF, EFNB3, PSEN1, HBP1, VSX2, RNF26, DLK1, RBP3, DEK,
PTPN11, HBA2, RFC4, OLIG2, JUND, MB, EGR1, CDC25C, TAC1, E2F7, TAP1, JAG2, ENO1, GADD45A, IL6, ALPP, CAT, ATRX, INS, TIMP2, AVP, ERBB4, MYB, NANOG, ALPG,
ETV1, EP400, RBFOX3, F8, KIF13A, BCOR, CCNH, HBA1, CNST, DDC, FANCL, IDH2, PHB1, MEN1, CDH2, UBE4B, GRP, S100A6, TYRO3, THY1, NEFH, SCRT1, DES, MIR17, ACTB,
ATF1, CCNE2, KDM1A, AURKB, FOXR1, BCL6, DDIT3, HDAC2, APAF1, KDR, PLK1, MCRIP2, PRKN, ACTG1, FAAH, BRCA1, P2RY2, CSN1S1, GDNF, IGHV3-30, CD9, DSP, IFNA1, DRGX, MET,
CNTN5, MARCKS, B4GALNT1, MN1, PTN, TEN1, POU4F2, MAPK14, APP, OPRL1, RBAK, ZMYND10, DDX47, TF, PAX7, BECN1, CRH, BACE1, CTSB, GRPR, MAGEA3, MAP2K1, RAD54L, RFC1, NPR1,
SIRT1, GUCY2C, TNC, LMO1, HMOX1, SUV39H1, DFFA, CHPF, KIF1B, AIFM1, ADCY4, CR1, ST8SIA1, NRCAM, MBP, GABPB1, PIDD1, GSTP1, NNAT, AFP, LGALS3, CEND1, CUL7, HMGA1, PTPRD,
CASP2, ST8SIA6, FAM163A, IGFBP2, RBL1, TYMS, ADCY7, LIN9, ADAM10, KIAA1549, ADCYAP1, C2CD2L, EZH2, E2F8, CD81, EFNB2, KAT2B, GJA1, HPRT1, HOXD8, FUT4, PKM, SMYD2, BCR, XPO1,
RARS1, TRIP11, CDK11A, IFNB1, CDH11, EPCAM, MECOM, BMP2, RARB, TFRC, TIMP3, PNOC, PPM1D, CACYBP, MAP1B, MCM6, SYN1, ETS1, CARD17P, NPM1, GRB2, CUL1, PRDM2, MIR21, CAV1,
ID3, NFKBIA, NHLH2, CRYAA, LIN54, CREBBP, LMNA, TBP, ABCC4, LPAR1, CTSL, CADM1, BCL9L, ADCY1, KIF1A, TYR, H3C2, H3C7, H3C8, H3C4, H3C12, H3C11, LRRC4, ADCY3, MCM2,
DUSP26, MNX1, DAPK1, IGFBP3, INSR, NME2, TNS1, B2M, CDC50B, RBBP9, RPL34, NTF3, PHLDB1, PXN, PLAU, STMN2, SPHAR, ZAR1, TGFB2, RBBP6, TCF3, PKLR, ALB, H3C3, H3C1,
H3C6, H3C10, NAB2, CTNNB1, COPRS, IL1B, BNIP2, BRCA2, ITGA2, MITF, CNTF, GPX1, GNAZ, NPS, ADCY10, TIMP1, GLI2, PPP1R12A, WNT5A, STON2, MEIS1, BANF1, RFC2, DGKZ, PLCG1,
NBAS, RABAC1, DHRS3, SHC1, DUX4L8, RASSF2, MAOB, NR3C1, HOXD4, TAF15, BCHE, BARD1, STX18, LIN52, CTSD, TUBA1A, STAT1, CA9, MAX, ADCY9, SUFU, FASN, MAOA, MTX3, HOXC9,
PTGDS, MIA2, TACC3, WEE1, CASP10, PPP2CA, SPARC, ADCY6, FOXM1, PREP, ADCY5, MCM3, HLA-C, UHRF1, PIK3CD, CEBPB, TOP3A, KRT7, BRAF, S100A5, PEX14, CASP7, NDN, PIK3CA, NUFIP1,
SS18, CALCA, TSPO, CALB2, STEAP1, TAF8, SRP72, ST8SIA2, IL3, MSH2, INA, STAG2, DUX4L6, CRX, HLA-A, ADM, NDRG1, MME, LIMK2, LRIG2, RRP36, L3MBTL2, PHOX2A, FHDC1, KDM6A,
RAB15, LZIC, PIK3R3, DPYSL3, LCK, XRCC6, NECTIN1, IL13RA2, PAX2, CCNDBP1, DCC, MAP3K5, PTPN12, EXTL1, CHGB, SIN3B, DKK3, KLF10, ITGB1, RACK1, ARID3B, MORF4, PAX6, MAG, ICAM1,
TLE1, MXI1, NGB, TXLNGY, IGLC7, IGLC2, NCAPD3, NBL1, MGAM, USP4, CCNT2, SPP1, KIT, WNK2, SERPINI1, FABP3, ERAS, RRP1, CENATAC, RETREG3, ZCCHC8, VMA22, ABTB3, ZW10, PSMC6,
POLE2, PRMT5, SAP30, BMP4, CNR1, ADCY8, VIM, RPS6, CRABP2, MTHFS, ZNF266, OXCT1, NTF4, IGF2BP1, KRT20, THRA, MCM10, EVI5, ST6GAL2, RHO, ANK1, PLG, TFDP1, GPX5, POU4F1,
ANPEP, DUSP5, AGO2, RHD, GPX4, THOC1, IGFBP5, SLC35E2A, KLHL29, CACNA1I, KLF14, WDR35, C2CD2, TAF13, ASB5, ASB11, PRL, BBC3, GPRIN1, RPL37A, FGFR1, SSR2, TCF4, SMAD2, CLMN,
BIRC2, CRYAB, JPT2, HOXD1, TRAF7, NDRG2, ADRA2B, FAXDC2, PRMT8, CTCF, TFE3, APC, MRFAP1, HMGA2, AHCY, CENPV, FHOD1, SPTBN1, GRWD1, POU2F2, CXCR4, GRK3, FOXO1, NEFL, DICER1,
SUCLG2, PDGFD, HDAC3, CD86, TGM2, INSRR, CTSS, CDT1, LMO2, LRIG3, HSF1, NUCLEOLIN, UQCRQ, FBXO6, MYF5, SNW1, CYP26A1, MCM5, NTN1, ELAVL2, DYNC1LI1, NEUROD6, CAMK2G, BRD4, MTR,
HSPB1, LIN28B, CD24, NEFM, FLII, PLK2, PDPN, STAT6, DMBT1, S100B, EMP3, MYLK, MAPK1, DIRAS3, DECR1, PLA2G1B, TNFSF9, UPK2, ZEB1, THBS1, CALD1, WSB1, CCNT1, DKK2, HGS,
FOSB, POU5F1, BIN1, RARA, UGCG, NPPA, DVL1, MAGEA1, IRS1, CENPF, IVL, SMPD2, UGT8, HOXD10, KLF4, ITGAM, HOXC6, BCL2L12, AMD1, STK4, IL10, CD80, FHIT, NME1-NME2, IGFBP6,
EML4, ENTPD2, EDNRA, GRID2IP, HLA-G, BBOX1, ECT2, DNM2, TSN, ARID3C, CRYZ, NDUFB11, LDLR, PRMT3, EIF4E, PRC1, SERPINE2, FKBP1A, OAZ2, EIF2AK3, TRAPPC3, GTPBP4, SOX10, RASSF5, LRRN1,
MMP14, ZNF423, DIRAS1, KMT2A, CXCR5, MFRP, TTR, ERG, METAP2, RCN2, UBE2K, GAL, MTDH, NRG1, NEU4, CD19, PAX5, NR4A3, GREM2, TGFBR2, TXN, NOTCH2, NEU3, ARHGAP28, ELOA3BP,
JAG1, CDC50CP, INSM1, DDX53, HGF, ANP32A, SMARCA1, PDLIM7, MLH1, NOTCH2NLA, SMYD1, RACGAP1, PHF1, CCNC, CSNK2A1, IGF2R, SLC5A7, TAF12, SIPA1L1, SLC44A1, OR2AG1, SCG3, PPP4C, CASP6, S100A9,
LOX, MADD, RBBP8, NAGK, UBTF, NR0B1, LYZ, CHAF1A, HSP90B1, FADD, NUMA1, KIDINS220, AXL, SFRP1, DRD2, SMAD7, RNF207, CXorf66, SMARCC1, WWOX, RTN4R, KITLG, SERPINB2, MTHFR, GADD45G,
BHLHE40, ANKFY1, HK1, CRHR1, ATF2, HEY1, TNR, PSMD14, PRKAR1A, ATF7, CIITA, PRKDC, PCYT1B, NFATC2, CCM2, HK2, JAK1, DUT, CARS1, VAV1, MMP1, GTF2F2, RBP2, ZNF43, POLR2D,
ASZ1, RBSN, SCG2, GJD3, PPP3CA, NOP53, LATS1, CEBPD, FGR, UBR4, LIN37, SSX4, SSX4B, PRAME, FRS2, NEUROG1, TRIM24, CCK, DNAJB1, PIAS2, NRSN2, CAB39, FBXW7, HOXD9, SEBOX,
UBE3A, PDCD10, SDHB, COLQ, PMEL, PPP3R1, ADAP2, SSX1, ESR2, PNPLA6, CHRM3, HES5, RUNX2, GPX7, GAS2L1, COQ5, RIC8B, ACTR10, RNASEH2A, F3, COL18A1, FYN, ROS1, TEFM, PROS1,
MIF, PDS5B, MTAP, LRP10, PAK2, C1QTNF8, S100P, KRTAP1-1, KRTAP1-3, ISL1, FAM107A, SP3, GPC3, DRAM1, LGALS1, SSR1, SARS1, CCKBR, HDAC10, ARID3A, LTF, NUTM1, RB1CC1, SETD1A, MIR15B,
CLU, IRGC, PFDN1, ZNF174, NAV2, NRGN, ARPP19, CSF3, DNMT3A, CNPY2, TMSB15A, FOXO4, RAB13, RTN3, UBE4A, ZBTB14, APOE, SNX12, CAVIN3, SMO, MYBL1, SPRY1, PMS2, HDAC6, DKK1,
IGFBP7, CDH13, PCDH11X, CD226, SHF, PTGER4, RECQL4, ZNF629, ZNF569, ZNF763, ZNF501, IGKV1D-42, EIF4B, MARK2, VEGFC, ILK, STC2, MVP, PCDHB1, MSH6, PIERCE1, SMYD5, WNT2B, KLHL26, FBXL16,
HPCAL4, PRB1, MXD1, CALR, PI15, RNASE1, SSTR1, MED4, EFNA5, MYH10, NCOA7, CD248, NEK2, SPTAN1, VDR, SDHAF1, CDC25B, GDI2, CD82, CDK5R1, MAPK9, CTCFL, RHAG, BAP1, KRT5,
DTL, FER, PTPRZ1, MCRS1, BMP7, CD163, ZNF44, HSD17B12, GHRH, ALAD, PML, SHC3, TJP1, ACP3, DAAM1, TGM1, FMNL3, ANXA7, TWIST1, STC1, SYK, CCNG1, CKS2, MIR184, DHH,
PSEN2, BTG2, PPP5C, SCN10A, STMN1, E4F1, PPP3CB, EPOR, HAVCR1, FLT4, HDAC8, DIAPH1, HDAC5, IL4, DAP, CXADR, PVR, CCN1, MCF2, ETS2, SMAD4, NRTN, CPEB2, ACSS3, PPP1R26,
SLITRK3, TMPRSS5, TOP2B, FBXW8, CLDN6, IRF1, MIRLET7B, NRF1, FOXP2, ASIC2, BCL6B, HOXA6, SCTR, VHL, EIF2S1, GALP, XRCC1, GNAQ, FBXO17, FASTK, WNT3A, RGS19, ALDH1L2, CNN1, RUNX3,
PPY, PPP2CB, HAND2, NEDD1, ZWILCH, ALCAM, CD40LG, NRL, EBF3, PPP6C, ZNF226, CHRNA3, SMCO4, HPCAL1, GPM6B, SRSF1, RAB36, PPARA, CYP4F22, ZKSCAN7, HNRNPK, LPAR3, CA2, TAPBP, RTN4,
TACR1, AZIN1, EDN1, HACE1, HINFP, DDX4, LIMD1, TRPC7, EDN3, RELA, EDNRB, IGKV1-17, NRP1, KPNA7, RGN, UTP6, PYGL, SERTAD1, CD38, CX3CL1, TFAP2B, DUSP12, TFDP2, CHD4, PPP1CB,
RTEL1, RASSF10, WNT2, PLAAT3, UBAP2L, TGFB3, HSPD1, OTX2, TMEM25, CD5, GSKIP, CEP63, PPP3CC, ADAM17, HMGCR, MYCBP, KRT14, UQCR10, PLK4, TIAM1, KLRK1, JAK2, APLP2, CEP350, SLC25A51,
GREM1, CLDN24, GRAP2, CNTN6, RICTOR, CD79A, RSPH14, CRK, CXCL13, HELZ, TPM4, UBE2S, ACSL5, RBPJ, P2RY6, FRYL, LIMK1, FNBP1, TSC2, TMEM97, FLT3, PPP1CC, ARCN1, MIR10B, TTL,
CD276, CAV2, C17orf75, SSTR4, PCDHA2, P2RX7, STK26, ALOX12, ADRA2C, KDM6B, STIP1, GDPD5, RRM2, ZNF708, ZNF138, APRT, CEP41, CD40, MIR93, URGCP, CXCL8, RHBDD1, PDCD4, GMFB, APBA3,
ATG7, PIP4K2B, SERPINB1, RSRC2, PPEF1, ST8SIA3, QSOX2, ZBTB35, TARDBP, CENPE, ZNF354A, PCBP3, WNT10B, DVL3, SMYD3, EPHA2, PAX8, GCLC, PTPN3, NEUROD1, TPM1, SHC2, RAB11FIP4, KLF6, CELA2A,
RNF13, FGFR4, CARTPT, FABP7, GMEB1, SPAG11A, KCNC1, TBL1XR1, HPD, HNF4A, ERN1, LTK, KCNH2, TP53INP2, LDHA, CEP162, SMAD5, CLSTN1, DOCK11, PTHLH, NOL3, THRB, NME4, TNFSF13B, LEP,
GATD3, NME3, LSAMP, BRD2, CDCA7L, UCN, CUL2, SIRT2, ELAVL3, ZNF222, RAC2, SOX6, CLDN5, PANX1, C19orf48P, CFH, MMP3, SMC6, GALR1, SRY, SUV39H2, FMNL2, HTR1A, TFAP2A, CCKAR,
STRAP, HSF4, MIER1, CDK8, ABL1, PGF, EEF1D, DEPP1, TOB1, KATNAL2, CDC20, GALR2, RALA, CUL9, FBXO5, HLA-E, GALNT9, FGF9, SFRP5, OLIG1, POU5F1B, ULBP2, SERPINE1, NUTF2, APLP1,
PDC, CDCA4, OCLN, LYN, OSM, BDKRB1, AKT2, MIR363, HNRNPM, FMN1, KIF20A, PGAM1, CYP1A1, NQO1, EGR4, TRADD, RAG2, RNF175, HNRNPF, NPFF, DYNLL1, CSF1R, KPNA2, PCDH11Y, IL24,
ZER1, CACNA1H, SDC2, ZNF436, NEDD4, RPL39, RPL39L, SPAG11B, CNGA2, PGRMC1, DIS3L, UBE2J1, MPRIP, CD6, MARK3, NELL2, ATOH1, CRTC1, MAML2, DOCK6, SLITRK2, RECK, SERPINB3, SMARCE1, BACH1,
TMPRSS11D, SLITRK4, SLITRK5, ATP2A3, ELOB, PLS1, PRDM13, TMTC1, SLITRK6, SDHD, SRRM4, PTBP1, PTPRK, COPA, OSCAR, NKX2-1, PDE6G, DISP2, MCM9, ACOT7, COX5A, CERT1, FBLN1, GDF6, RGMB,
MYLIP, TAGLN, JKAMP, PTPRN2, NLRC4, NELL1, BMP2K, DISP3, S100A1, SEMA3A, SCGN, CBL, GAS7, PCGF2, DDX3X, DLG2, HOXB13, EPHB3, HTR2C, GCG, NRXN2, OR4C12, BHLHE23, TRPC6, PGLS,
ABCA8, ILF3, SMTNL1, NRBP2, MRI1, PRELP, BCAM, PGM1, KCTD11, CSTB, THBS2, AQP1, XRCC5, ZFX, GLI3, NEUROG2, GNRH1, PER3, CP, CHMP2A, WNT1, CYLD, IRF4, SNED1, PCGF1,
FGF3, CREB3L2, FGFR3, TLN1, NECTIN3, SLC26A2, ZNF135, ZIC1, NFKBIZ, CNTFR, CD7, ZBTB5, APOLD1, SYNE1, GNAS, KRT1, SMPD3, CHMP3, ORC2, CADPS, HELLS, GTF2I, SDHC, ANAPC2, GPX3,
MYEF2, PCDH8, ABCF3, ANKRD11, PTCH2, CEACAM1, RLBP1, CDC37, LUM, GPR15, TEP1, SNAPC1, EGFL6, IFNA2, CCN5, TFDP3, LRRC37B, CDC45, ZIC5, IKBKG, TTF1, SPINT2, VPS39, RAB18, CDKN2AIP,
KDM5B, GAGE12I, MAP3K13, DISP1, CELF2, PLXNB2, FRK, CDAN1, YIPF1, RARRES1, TP53RK, ID4, GNB1L, PTBP2, MRTFA, PID1, CROCC, MYF6, MAGEA4, SLC4A1AP, AIM2, CCNA1, NEO1, HIC1, FNBP4,
EVPL, TCN2, NFX1, SOX4, KATNA1, EPAS1, MX2, PPP1R1C, GMNN, PRNT, CRLF3, CSN2, TRH, LINC00207, SSBP3, NIBAN1, HGFAC, IFITM2, CDKN3, ELK1, H3C13, H3C14, H3C15, FGF7, ZIC4,
SPI1, RPA2, BIK, BCL3, E2F2, NT5E, SMC1B, BEND3, DPYSL5, MSI1, GAST, GTF2F1, UCP1, ERV3-1, ELF1, FOXK1, GNRHR, ANP32D, RNF123, SNRPN, CCN3, FABP4

Set: nervous system cancer
An organ system cancer located_in the nervous sytem that affects the central or peripheral nervous system. (Human Disease Ontology, DOID_3093)
